Organism: Mus musculus
Source: CellMarker 2.0
Tissue: Skin
Condition: Metastatic melanoma

Marker genes (3):
- Cxcl10 (C-X-C motif chemokine ligand 10): experiment (PMID 33903766)
- Il12b (interleukin 12b): experiment (PMID 33903766)
- Tnf (tumor necrosis factor): experiment (PMID 33903766)

Cell type: M1 macrophage, Skin, Metastatic melanoma
Cell Ontology: CL:0000863
Papers: Heme catabolism by tumor-associated macrophages controls metastasis formation. Nature immunology 2021 (PMID 33903766)
